Organism: Saccharomyces cerevisiae S288C
Source: Gene Ontology annotations
Aspect: biological process
Evidence codes: IDA direct assay; IGI genetic interaction; IMP mutant phenotype

Genes annotated directly (6):
- REP1: involved in, IDA PMID:27492289; IMP PMID:9393716
- REP2: involved in, IDA PMID:27492289; IMP PMID:9393716
- BIM1 (microtubule-binding protein BIM1): involved in, IGI with BIK1 PMID:28004422; IMP PMID:28004422
- CSE4 (centromeric DNA-binding histone H3-like protein CSE4): involved in, IMP PMID:16966420
- BIK1 (Bik1p): involved in, IGI with BIM1 PMID:28004422; IMP PMID:28004422
- KIP1 (Kip1p): involved in, IMP PMID:19364922

GO term: 2-micrometer plasmid partitioning
The process in which copies of the 2-micrometer plasmid, found in fungi such as Saccharomyces, are distributed to daughter cells upon cell division.
Identifier: GO:0030543
Parent terms: is a plasmid partitioning
